Organism: Homo sapiens
Source: ChEA3 tissue library, colon
Content: genes co-expressed with the factor in samples of this tissue

Co-expressed genes (300):
PSMD13, HM13, YKT6, SDF2L1, RPS19BP1, PPP1CA, NAXE, NAT9, ATG13, PYCR2, TPRA1, TOMM6, SSR4, TXNDC12, STARD3, SLC35B1, CALM3, SLC52A2, DRG2, ARPC5L, MCRS1, MOGS, OXLD1, PRELID1, GSK3A,
ARMC6, PLP2, CLPTM1L, ARF5, MED24, NCLN, PSMC3, APEH, RAB8A, MTX1, TSPAN17, MRPL37, ERP29, AAMP, STRA13, PHF23, DDOST, DUS1L, FTSJ1, SF3B6, DUT, MRPL9, ISCU, SLC39A7, TPD52L2,
ALG1, GNB2, LEMD2, TSR3, TBL2, SSR2, SCAMP3, SNRPF, TUFM, LSM10, LSM4, PPP6R1, SMARCD1, SMG5, B4GALT3, TMED9, SCYL1, SEC61B, PSMD3, SDR39U1, CALR, GALK1, MRPL20, EDEM2, MLF2,
UBE2M, SLC25A28, PGP, NUDT5, AGPAT1, TRMT112, HNRNPL, MFSD12, SIGMAR1, NACC1, FARSA, ZNF598, CDC25B, CDC34, MYBL2, CDK5RAP1, HSPBP1, CTDNEP1, MED10, AK2, STRN4, SMARCD2, FAM89B, PYGO2, AKT1,
TMEM115, PSMB5, NELFB, VPS16, RALY, POLE3, PSMA2, TAF12, MORC2, FPGS, NOP16, SEC61A1, PTPA, NDUFS6, ANKRD39, CHTF8, TRMU, STK40, BAP1, PHC2, BCAP31, XRCC3, KLF16, SLC17A9, DCTPP1,
ATIC, ERCC3, LMAN2, ALDH4A1, POLR2L, HCCS, ATP6V0B, CIAO1, OGFR, SYMPK, CYB5R1, PPM1G, MANBAL, SART1, SAC3D1, MRPL4, PCBD1, PI4KB, PPIB, ARPC2, FASTK, TMEM250, LRPAP1, JTB, RUVBL1,
CYBC1, GYS1, COX8A, FAAP100, GPR108, ARFGAP1, ARHGDIA, EMC7, CSNK1G2, SUMO1, SRM, MEA1, TRAF2, INTS15, PSME3, CCAR2, CD320, GRWD1, ATXN7L3, TMEM259, LTAP1, GNAS, TEX261, MTX2, MORF4L2,
DTYMK, GPAA1, TXNDC9, ADPRS, SNRPB, SH3GL1, ERG28, GRINA, EIF5A, CFAP298, ENTR1, SRSF9, ILKAP, FAF2, TAP2, RPL35, UBE2N, CCDC137, PTGES2, IRAK1, GOT2, USP5, TNIP2, ATP13A1, POLR2G,
MRPS26, PPP6C, CD2BP2, RPIA, GRK2, U2AF2, MYG1, AP3D1, ZNF865, MED8, ATAD3A, S100A16, CDK4, DPCD, CREG1, LRRC47, ASMTL, IKBKG, FAM50A, MRPL28, RNF126, DNAJB11, TUT1, FXR2, TUBB4B,
HIRA, CDC37, UNC50, PARK7, P4HB, PSMA7, PEX6, PRKCSH, SCO2, RNF31, ATF5, RPL27, MRPL49, RAB5IF, RPLP2, VPS26B, RAB35, UBA1, PDCD2L, TOR1A, SCPEP1, NPEPL1, RING1, RPS6KA4, PSMB4,
ITPA, TMEM35B, NMT1, GMPPB, INTS5, RPL36AL, GIT1, NAA10, TNFRSF6B, KCTD2, PSMD7, PITPNA, EEFSEC, COX7A2, ASF1B, VOPP1, WDR5, ARL8A, SEPTIN9, PPP1R35, THAP4, GPS1, CLPP, CNNM3, C11orf24,
TNFRSF18, HDGF, PSENEN, TLCD3A, SYNGR2, RASSF1, COQ8B, TM2D2, MANF, CYC1, PSMD14, BET1L, PRKACA, MYDGF, EIF6, AURKAIP1, HDAC3, ANAPC11, SELENOO, IRF3, RMI2, SARS2, NAP1L4, UBAC2, SSBP4

Transcription factor: PREB (prolactin regulatory element binding)
